# Tremor, Perioral

Organism: Homo sapiens
Source: DisGeNET, all sources
Class: Sign or Symptom

Score 0.3 or more (9):
- ACHE (acetylcholinesterase (Yt blood group))
- ADORA2A (adenosine A2a receptor)
- ADRB2 (adrenoceptor beta 2)
- ATP7A (ATPase copper transporting alpha)
- CHRM4 (cholinergic receptor muscarinic 4)
- CYP2D6 (cytochrome P450 family 2 subfamily D member 6 (gene/pseudogene))
- HTR1A (5-hydroxytryptamine receptor 1A)
- SCN8A (sodium voltage-gated channel alpha subunit 8)
- TRH (thyrotropin releasing hormone)

UMLS: C0235078
